Organism: Mus musculus (genes given as human orthologs)
Source: Harmonizome dataset MPO Gene-Phenotype Associations
Set type: phenotype
Association: gene-phenotype associations from phenotyping studies of knockout mice
Measurement: association by various assays depending on phenotype

Genes (114):
- ADCY3 (adenylate cyclase 3)
- ADH7 (alcohol dehydrogenase 7 (class IV), mu or sigma polypeptide)
- AGTPBP1 (ATP/GTP binding carboxypeptidase 1)
- AGTR2 (angiotensin II receptor type 2)
- APC2 (APC regulator of Wnt signaling pathway 2)
- ARX (aristaless related homeobox)
- ATP1A2 (ATPase Na+/K+ transporting subunit alpha 2)
- CASP3 (caspase 3)
- CCDC88A (coiled-coil and HOOK domain protein 88A)
- CCKAR (cholecystokinin A receptor)
- CDK5 (cyclin dependent kinase 5)
- CDK5R1 (cyclin dependent kinase 5 regulatory subunit 1)
- CDK5RAP2 (CDK5 regulatory subunit associated protein 2)
- CHD7 (chromodomain helicase DNA binding protein 7)
- CIT (citron rho-interacting serine/threonine kinase)
- CNGA2 (cyclic nucleotide gated channel subunit alpha 2)
- CNGA3 (cyclic nucleotide gated channel subunit alpha 3)
- CRTAC1 (cartilage acidic protein 1)
- CSK (C-terminal Src kinase)
- CTNNB1 (catenin beta 1)
- DAB1 (DAB adaptor protein 1)
- DCX (doublecortin)
- DLX2 (distal-less homeobox 2)
- DLX5 (distal-less homeobox 5)
- DMRTA2 (DMRT like family A2)
- EBF2 (EBF transcription factor 2)
- EBF3 (EBF transcription factor 3)
- EFNA2 (ephrin A2)
- EGFR (epidermal growth factor receptor)
- EMX2 (empty spiracles homeobox 2)
- FEZF1 (FEZ family zinc finger 1)
- FGF8 (fibroblast growth factor 8)
- FOXG1 (forkhead box G1)
- FOXJ1 (forkhead box J1)
- FYN (FYN proto-oncogene, Src family tyrosine kinase)
- GLI3 (GLI family zinc finger 3)
- GM2A (ganglioside GM2 activator)
- GNG2 (G protein subunit gamma 2)
- GUCY2D (guanylate cyclase 2D, retinal)
- HCN4 (hyperpolarization activated cyclic nucleotide gated potassium channel 4)
- HESX1 (HESX homeobox 1)
- HTT (huntingtin)
- HYDIN (HYDIN axonemal central pair apparatus protein)
- ID2 (inhibitor of DNA binding 2)
- IGF1 (insulin like growth factor 1)
- KAT6B (lysine acetyltransferase 6B)
- KIF14 (kinesin family member 14)
- KIRREL3 (kirre like nephrin family adhesion molecule 3)
- KLF7 (KLF transcription factor 7)
- LHX2 (LIM homeobox 2)
- LRP2 (LDL receptor related protein 2)
- LRP8 (LDL receptor related protein 8)
- MAP1B (microtubule associated protein 1B)
- MAP3K12 (mitogen-activated protein kinase kinase kinase 12)
- MECP2 (methyl-CpG binding protein 2)
- NAGLU (N-acetyl-alpha-glucosaminidase)
- NCAM1 (neural cell adhesion molecule 1)
- NCAM2 (neural cell adhesion molecule 2)
- NCOA6 (nuclear receptor coactivator 6)
- NDST1 (N-deacetylase and N-sulfotransferase 1)
- NDUFS4 (NADH:ubiquinone oxidoreductase subunit S4)
- NEK1 (NIMA related kinase 1)
- NMNAT2 (nicotinamide nucleotide adenylyltransferase 2)
- NPC1 (NPC intracellular cholesterol transporter 1)
- NPY1R (neuropeptide Y receptor Y1)
- NPY2R (neuropeptide Y receptor Y2)
- NR2E1 (nuclear receptor subfamily 2 group E member 1)
- OLIG3 (oligodendrocyte transcription factor 3)
- OMP (olfactory marker protein)
- OR10A4 (olfactory receptor family 10 subfamily A member 4)
- OR51E2 (olfactory receptor family 51 subfamily E member 2)
- OR8A1 (olfactory receptor family 8 subfamily A member 1)
- OTX2 (orthodenticle homeobox 2)
- PAFAH1B1 (platelet activating factor acetylhydrolase 1b regulatory subunit 1)
- PAX6 (paired box 6)
- PHGDH (phosphoglycerate dehydrogenase)
- PINK1 (PTEN induced kinase 1)
- PLXNB2 (plexin B2)
- POU3F1 (POU class 3 homeobox 1)
- PRNP (prion protein (Kanno blood group))
- PROK2 (prokineticin 2)
- PROKR2 (prokineticin receptor 2)
- PTEN (phosphatase and tensin homolog)
- PTPRS (protein tyrosine phosphatase receptor type S)
- RELN (reelin)
- ROBO1 (roundabout guidance receptor 1)
- ROBO2 (roundabout guidance receptor 2)
- RORA (RAR related orphan receptor A)
- RPGRIP1L (RPGRIP1 like)
- RPL38 (ribosomal protein L38)
- RTP1 (receptor transporter protein 1)
- SALL1 (spalt like transcription factor 1)
- SEMA3A (semaphorin 3A)
- SEMA7A (semaphorin 7A (JohnMiltonHagen blood group))
- SH2D3C (SH2 domain containing 3C)
- SHH (sonic hedgehog signaling molecule)
- SKI (SKI proto-oncogene)
- SOX1 (SRY-box transcription factor 1)
- SOX10 (SRY-box transcription factor 10)
- SOX11 (SRY-box transcription factor 11)
- TBR1 (T-box brain transcription factor 1)
- TDO2 (tryptophan 2,3-dioxygenase)
- TFAP2E (transcription factor AP-2 epsilon)
- TOP2B (DNA topoisomerase II beta)
- TRIO (trio Rho guanine nucleotide exchange factor)
- TRPC2 (transient receptor potential cation channel subfamily C member 2 (pseudogene))
- TSHZ1 (teashirt zinc finger homeobox 1)
- TTC21B (tetratricopeptide repeat domain 21B)
- TUBB2B (tubulin beta 2B class IIb)
- VAC14 (VAC14 component of PIKFYVE complex)
- VAX1 (ventral anterior homeobox 1)
- ZEB1 (zinc finger E-box binding homeobox 1)
- ZIC2 (Zic family zinc finger 2)
- ZNF423 (zinc finger protein 423)

Set: abnormal olfactory lobe morphology
Link: http://www.informatics.jax.org/searches/Phat.cgi?id=MP:0009944
